Structure: dorsal pharyngeal muscle primordium
Species: Drosophila melanogaster
Database: Alliance of Genome Resources curated wild-type expression
Description: A(n) primordium that develops into some dorsal pharyngeal muscle cell. It develops from some dorsal pharyngeal muscle anlage.
Identifier: FBbt:00005498
Parent terms: is a developing embryonic structure; is a head mesoderm derivative; is a pharyngeal muscle primordium; part of late extended germ band embryo; part of dorsal closure embryo

Genes expressed here (185):
- Aatf: (embryonic stage 12, RNA in situ); (embryonic stage 11, RNA in situ)
- Act87E (Actin 87E): (embryonic stage 12, RNA in situ); (embryonic stage 11, RNA in situ)
- Adgf-A: (embryonic stage 11, RNA in situ); (embryonic stage 12, RNA in situ)
- Afg3l2: (embryonic stage 11, RNA in situ); (embryonic stage 12, RNA in situ)
- Argk1 (Arginine kinase 1): (embryonic stage 11, RNA in situ); (embryonic stage 12, RNA in situ)
- ArgRS (Arginyl-tRNA synthetase): (embryonic stage 11, RNA in situ); (embryonic stage 12, RNA in situ)
- Arpc1: (embryonic stage 12, RNA in situ); (embryonic stage 11, RNA in situ)
- ATPsynC: (embryonic stage 11, RNA in situ); (embryonic stage 12, RNA in situ)
- ATPsynD: (embryonic stage 12, RNA in situ); (embryonic stage 11, RNA in situ)
- ATPsynO: (embryonic stage 12, RNA in situ); (embryonic stage 11, RNA in situ)
- Atxn7 (Ataxin 7): (embryonic stage 12, RNA in situ); (embryonic stage 11, RNA in situ)
- Bdp1: (embryonic stage 12, RNA in situ); (embryonic stage 11, RNA in situ)
- betaTub60D: (embryonic stage 12, RNA in situ); (embryonic stage 11, RNA in situ)
- betaTub85D: (embryonic stage 11, RNA in situ); (embryonic stage 12, RNA in situ)
- bys: (embryonic stage 12, RNA in situ); (embryonic stage 11, RNA in situ)
- CCT1: (embryonic stage 11, RNA in situ); (embryonic stage 12, RNA in situ)
- CCT3: (embryonic stage 11, RNA in situ); (embryonic stage 12, RNA in situ)
- CCT6: (embryonic stage 12, RNA in situ); (embryonic stage 11, RNA in situ)
- Cdc42: (embryonic stage 12, RNA in situ); (embryonic stage 11, RNA in situ)
- Cdep: (embryonic stage 12, RNA in situ); (embryonic stage 11, RNA in situ)
- CG10286: (embryonic stage 12, RNA in situ); (embryonic stage 11, RNA in situ)
- CG10428: (embryonic stage 11, RNA in situ); (embryonic stage 12, RNA in situ)
- CG10479: (embryonic stage 12, RNA in situ); (embryonic stage 11, RNA in situ)
- CG11076: (embryonic stage 11, RNA in situ); (embryonic stage 12, RNA in situ)
- CG11247: (embryonic stage 11, RNA in situ); (embryonic stage 12, RNA in situ)
- CG11267: (embryonic stage 11, RNA in situ); (embryonic stage 12, RNA in situ)
- CG11444: (embryonic stage 12, RNA in situ); (embryonic stage 11, RNA in situ)
- CG11658: (embryonic stage 12, RNA in situ); (embryonic stage 11, RNA in situ)
- CG11755: (embryonic stage 11, RNA in situ); (embryonic stage 12, RNA in situ)
- CG11811: (embryonic stage 12, RNA in situ); (embryonic stage 11, RNA in situ)
- CG12288: (embryonic stage 12, RNA in situ); (embryonic stage 11, RNA in situ)
- CG12909: (embryonic stage 12, RNA in situ); (embryonic stage 11, RNA in situ)
- CG13005: (embryonic stage 11, RNA in situ); (embryonic stage 12, RNA in situ)
- CG13126: (embryonic stage 12, RNA in situ); (embryonic stage 11, RNA in situ)
- CG13185: (embryonic stage 11, RNA in situ); (embryonic stage 12, RNA in situ)
- CG14207: (embryonic stage 11, RNA in situ); (embryonic stage 12, RNA in situ)
- CG14687: (embryonic stage 11, RNA in situ); (embryonic stage 12, RNA in situ)
- CG1542: (embryonic stage 11, RNA in situ); (embryonic stage 12, RNA in situ)
- CG1671 (uncharacterized protein): (embryonic stage 11, RNA in situ); (embryonic stage 12, RNA in situ)
- CG1785: (embryonic stage 11, RNA in situ); (embryonic stage 12, RNA in situ)
- CG31038: (embryonic stage 12, RNA in situ); (embryonic stage 11, RNA in situ)
- CG32066: (embryonic stage 11, RNA in situ); (embryonic stage 12, RNA in situ)
- CG32813: (embryonic stage 11, RNA in situ); (embryonic stage 12, RNA in situ)
- CG3902: (embryonic stage 12, RNA in situ); (embryonic stage 11, RNA in situ)
- CG44838: (embryonic stage 11, RNA in situ); (embryonic stage 12, RNA in situ)
- CG4511: (embryonic stage 11, RNA in situ); (embryonic stage 12, RNA in situ)
- CG5033: (embryonic stage 12, RNA in situ); (embryonic stage 11, RNA in situ)
- CG5535: (embryonic stage 11, RNA in situ); (embryonic stage 12, RNA in situ)
- CG5886: (embryonic stage 12, RNA in situ); (embryonic stage 11, RNA in situ)
- CG6028: (embryonic stage 11, RNA in situ); (embryonic stage 12, RNA in situ)
- CG6937: (embryonic stage 12, RNA in situ); (embryonic stage 11, RNA in situ)
- CG7215: (embryonic stage 11, RNA in situ); (embryonic stage 12, RNA in situ)
- CG7841: (embryonic stage 11, RNA in situ); (embryonic stage 12, RNA in situ)
- CG8531: (embryonic stage 11, RNA in situ); (embryonic stage 12, RNA in situ)
- CG8635: (embryonic stage 12, RNA in situ); (embryonic stage 11, RNA in situ)
- CG9630: (embryonic stage 11, RNA in situ); (embryonic stage 12, RNA in situ)
- CG9663: (embryonic stage 11, RNA in situ); (embryonic stage 12, RNA in situ)
- CG9743: (embryonic stage 12, RNA in situ); (embryonic stage 11, RNA in situ)
- CG9795 (uncharacterized protein): (embryonic stage 11, RNA in situ); (embryonic stage 12, RNA in situ)
- chn: (embryonic stage 11, RNA in situ); (embryonic stage 12, RNA in situ)
- clu: (embryonic stage 11, RNA in situ); (embryonic stage 12, RNA in situ)
- Cnb: (embryonic stage 12, RNA in situ); (embryonic stage 11, RNA in situ)
- coro: (embryonic stage 11, RNA in situ); (embryonic stage 12, RNA in situ); 2 more
- Ctps: (embryonic stage 11, RNA in situ); (embryonic stage 12, RNA in situ)
- Cyt-c1: (embryonic stage 11, RNA in situ); (embryonic stage 12, RNA in situ)
- Diap1: (embryonic stage 11, RNA in situ); (embryonic stage 12, RNA in situ)
- Dld: (embryonic stage 12, RNA in situ); (embryonic stage 11, RNA in situ)
- Dph1 (Diphthamide biosynthesis 1): (embryonic stage 11, RNA in situ); (embryonic stage 12, RNA in situ)
- E(spl)mbeta-HLH: (embryonic stage 11, RNA in situ); (embryonic stage 12, RNA in situ)
- ebd1: (embryonic stage 11, RNA in situ); (embryonic stage 12, RNA in situ)
- eEF1delta: (embryonic stage 12, RNA in situ); (embryonic stage 11, RNA in situ)
- eIF3j: (embryonic stage 11, RNA in situ); (embryonic stage 12, RNA in situ)
- emei (emei): (embryonic stage 11, RNA in situ); (embryonic stage 12, RNA in situ)
- ewg (erect wing): (embryonic stage 12, RNA in situ); (embryonic stage 11, RNA in situ)
- eya: (embryonic stage 11, RNA in situ); (embryonic stage 12, RNA in situ)
- Fas1 (Fasciclin 1): (embryonic stage 12, RNA in situ); (embryonic stage 9, RNA in situ); 2 more
- Fib: (embryonic stage 11, RNA in situ); (embryonic stage 12, RNA in situ)
- Fkbp39: (embryonic stage 12, RNA in situ); (embryonic stage 11, RNA in situ)
- Galphas: (embryonic stage 11, RNA in situ); (embryonic stage 12, RNA in situ)
- Gapdh1: (embryonic stage 12, RNA in situ); (embryonic stage 11, RNA in situ)
- Git: (embryonic stage 12, RNA in situ); (embryonic stage 11, RNA in situ)
- gol (goliath): (embryonic stage 11, RNA in situ); (embryonic stage 12, RNA in situ)
- Grip: (embryonic stage 11, RNA in situ); (embryonic stage 12, RNA in situ)
- Gs1: (embryonic stage 11, RNA in situ); (embryonic stage 12, RNA in situ)
- Gyg: (embryonic stage 11, RNA in situ); (embryonic stage 12, RNA in situ)
- Him: (embryonic stage 12, RNA in situ); (embryonic stage 11, RNA in situ)
- HLH54F: (embryonic stage 12, RNA in situ); (embryonic stage 11, RNA in situ)
- Hsc70-5 (Heat shock protein 70 cognate 5): (embryonic stage 11, RNA in situ); (embryonic stage 12, RNA in situ)
- Idh3a: (embryonic stage 11, RNA in situ); (embryonic stage 12, RNA in situ)
- Kah: (embryonic stage 11, RNA in situ); (embryonic stage 12, RNA in situ)
- kirre (kin of irre): (embryonic stage 14, RNA in situ) PMID:10943839; (embryonic stage 12, RNA in situ) PMID:10943839; 2 more
- kon: (embryonic stage 11, RNA in situ); (embryonic stage 12, RNA in situ)
- kri: (embryonic stage 12, RNA in situ); (embryonic stage 11, RNA in situ)
- l(1)G0004: (embryonic stage 11, RNA in situ); (embryonic stage 12, RNA in situ)
- l(2)05287: (embryonic stage 9, RNA in situ); (embryonic stage 12, RNA in situ); 2 more
- l(2)09851 (lethal (2) 09851): (embryonic stage 12, RNA in situ); (embryonic stage 11, RNA in situ)
- La: (embryonic stage 11, RNA in situ); (embryonic stage 12, RNA in situ)
- larp: (embryonic stage 11, RNA in situ); (embryonic stage 12, RNA in situ)
- lmd: (embryonic stage 12, RNA in situ); (embryonic stage 11, RNA in situ)
- ltl: (embryonic stage 12, RNA in situ); (embryonic stage 11, RNA in situ)
- Map205: (embryonic stage 12, RNA in situ); (embryonic stage 11, RNA in situ)
- mbc: (embryonic stage 11, RNA in situ); (embryonic stage 12, RNA in situ)
- Mef2: (embryonic stage 12, RNA in situ); (embryonic stage 11, RNA in situ)
- meso18E: (embryonic stage 11, RNA in situ); (embryonic stage 12, RNA in situ)
- mge: (embryonic stage 11, RNA in situ); (embryonic stage 12, RNA in situ)
- mib2: (embryonic stage 12, RNA in situ); (embryonic stage 11, RNA in situ)
- Mic26-27: (embryonic stage 11, RNA in situ); (embryonic stage 12, RNA in situ)
- miple2: (embryonic stage 11, RNA in situ); (embryonic stage 12, RNA in situ)
- Mondo: (embryonic stage 14, RNA in situ) PMID:11404084; (embryonic stage 15, RNA in situ) PMID:11404084; 1 more
- Mpcp2: (embryonic stage 11, RNA in situ); (embryonic stage 12, RNA in situ)
- mRpL22: (embryonic stage 12, RNA in situ); (embryonic stage 11, RNA in situ)
- mRpL37: (embryonic stage 11, RNA in situ); (embryonic stage 12, RNA in situ)
- mRpL45 (mitochondrial ribosomal protein L45): (embryonic stage 12, RNA in situ); (embryonic stage 11, RNA in situ)
- mRpL48: (embryonic stage 11, RNA in situ); (embryonic stage 12, RNA in situ)
- mRpS14: (embryonic stage 12, RNA in situ); (embryonic stage 11, RNA in situ)
- mRpS26: (embryonic stage 12, RNA in situ); (embryonic stage 11, RNA in situ)
- mRpS30 (mitochondrial ribosomal protein S30): (embryonic stage 12, RNA in situ); (embryonic stage 11, RNA in situ)
- mRpS5: (embryonic stage 11, RNA in situ); (embryonic stage 12, RNA in situ)
- msk: (embryonic stage 12, RNA in situ); (embryonic stage 11, RNA in situ)
- Myc: (embryonic stage 11, RNA in situ); (embryonic stage 12, RNA in situ)
- Nacalpha: (embryonic stage 12, RNA in situ); (embryonic stage 11, RNA in situ)
- Nap1: (embryonic stage 12, RNA in situ); (embryonic stage 11, RNA in situ)
- nclb: (embryonic stage 12, RNA in situ); (embryonic stage 11, RNA in situ)
- ND-15: (embryonic stage 11, RNA in situ); (embryonic stage 12, RNA in situ)
- ND-30: (embryonic stage 12, RNA in situ); (embryonic stage 11, RNA in situ)
- Ndg: (embryonic stage 11, RNA in situ); (embryonic stage 12, RNA in situ)
- Nhe2: (embryonic stage 12, RNA in situ); (embryonic stage 11, RNA in situ)
- NHP2: (embryonic stage 12, RNA in situ); (embryonic stage 11, RNA in situ)
- Nle: (embryonic stage 12, RNA in situ); (embryonic stage 11, RNA in situ)
- Nmd3: (embryonic stage 11, RNA in situ); (embryonic stage 12, RNA in situ)
- Non3: (embryonic stage 11, RNA in situ); (embryonic stage 12, RNA in situ)
- nop5: (embryonic stage 12, RNA in situ); (embryonic stage 9, RNA in situ); 2 more
- Nopp140: (embryonic stage 11, RNA in situ); (embryonic stage 12, RNA in situ)
- Ns2: (embryonic stage 11, RNA in situ); (embryonic stage 12, RNA in situ)
- Nup50: (embryonic stage 11, RNA in situ); (embryonic stage 12, RNA in situ)
- orion: (embryonic stage 11, RNA in situ); (embryonic stage 12, RNA in situ)
- Pdp: (embryonic stage 11, RNA in situ); (embryonic stage 12, RNA in situ)
- Pdp1: (embryonic stage 12, RNA in situ) PMID:10926776; (embryonic stage 13, RNA in situ) PMID:10926776; 1 more
- PheRS-m: (embryonic stage 11, RNA in situ); (embryonic stage 12, RNA in situ)
- PIG-B: (embryonic stage 12, RNA in situ); (embryonic stage 11, RNA in situ)
- pit: (embryonic stage 12, RNA in situ); (embryonic stage 11, RNA in situ)
- Pnn: (embryonic stage 12, RNA in situ); (embryonic stage 11, RNA in situ)
- Prx5: (embryonic stage 11, RNA in situ); (embryonic stage 12, RNA in situ)
- pths: (embryonic stage 12, RNA in situ); (embryonic stage 11, RNA in situ)
- Rac2: (embryonic stage 11, RNA in situ); (embryonic stage 12, RNA in situ)
- ras: (embryonic stage 12, RNA in situ); (embryonic stage 11, RNA in situ)
- Rbf: (embryonic stage 11, RNA in situ); (embryonic stage 12, RNA in situ)
- Reg-2: (embryonic stage 10, RNA in situ); (embryonic stage 12, RNA in situ); 2 more
- regucalcin: (embryonic stage 12, RNA in situ); (embryonic stage 11, RNA in situ)
- RFeSP: (embryonic stage 11, RNA in situ); (embryonic stage 12, RNA in situ)
- RhoGDI: (embryonic stage 12, RNA in situ); (embryonic stage 11, RNA in situ)
- rols: (embryonic stage 11, RNA in situ); (embryonic stage 12, RNA in situ)
- row: (embryonic stage 11, RNA in situ); (embryonic stage 12, RNA in situ)
- rst: (embryonic stage 11, RNA in situ); (embryonic stage 12, RNA in situ)
- rump: (embryonic stage 12, RNA in situ); (embryonic stage 11, RNA in situ)
- SdhA: (embryonic stage 11, RNA in situ); (embryonic stage 12, RNA in situ)
- SERCA: (embryonic stage 12, RNA in situ); (embryonic stage 11, RNA in situ)
- Sf3b3: (embryonic stage 11, RNA in situ); (embryonic stage 12, RNA in situ)
- shakB: (embryonic stage 14, RNA in situ) PMID:10440730; (embryonic stage 15, RNA in situ) PMID:10440730; 2 more
- Smyd4-2: (embryonic stage 12, RNA in situ); (embryonic stage 11, RNA in situ)
- SmydA-1: (embryonic stage 11, RNA in situ); (embryonic stage 12, RNA in situ)
- spoon (spoonbill): (embryonic stage 11, RNA in situ); (embryonic stage 12, RNA in situ)
- su(Hw): (embryonic stage 12, RNA in situ); (embryonic stage 11, RNA in situ)
- Swip-1: (embryonic stage 12, RNA in situ); (embryonic stage 11, RNA in situ)
- tant: (embryonic stage 11, RNA in situ); (embryonic stage 12, RNA in situ)
- TFAM: (embryonic stage 11, RNA in situ); (embryonic stage 12, RNA in situ)
- Tif-IA (Tif-IA): (embryonic stage 11, RNA in situ); (embryonic stage 12, RNA in situ)
- Tim9a: (embryonic stage 12, RNA in situ); (embryonic stage 11, RNA in situ)
- tin: (embryonic stage 12, RNA in situ); (embryonic stage 11, RNA in situ)
- Tom20: (embryonic stage 12, RNA in situ); (embryonic stage 11, RNA in situ)
- Tom40: (embryonic stage 12, RNA in situ); (embryonic stage 11, RNA in situ)
- Tom70: (embryonic stage 11, RNA in situ); (embryonic stage 12, RNA in situ)
- Trap1: (embryonic stage 14, RNA in situ) PMID:10960787; (embryonic stage 13, RNA in situ) PMID:10960787; 2 more
- Tre1: (embryonic stage 11, RNA in situ); (embryonic stage 12, RNA in situ)
- Ttd14: (embryonic stage 12, RNA in situ); (embryonic stage 11, RNA in situ)
- ttm50: (embryonic stage 12, RNA in situ); (embryonic stage 11, RNA in situ)
- twi: (embryonic stage 11, RNA in situ); (embryonic stage 12, RNA in situ)
- unc-45 (uncoordinated 45): (embryonic stage 11, RNA in situ); (embryonic stage 12, RNA in situ)
- UQCR-C2: (embryonic stage 12, RNA in situ); (embryonic stage 11, RNA in situ)
- Vha68-2: (embryonic stage 12, RNA in situ); (embryonic stage 11, RNA in situ)
- viaf: (embryonic stage 11, RNA in situ); (embryonic stage 12, RNA in situ)
- vig: (embryonic stage 11, RNA in situ); (embryonic stage 12, RNA in situ)
- vimar: (embryonic stage 12, RNA in situ); (embryonic stage 11, RNA in situ)
- Vrp1 (Verprolin 1): (embryonic stage 12, RNA in situ); (embryonic stage 11, RNA in situ)
- wgn (wengen): (embryonic stage 12, RNA in situ); (embryonic stage 11, RNA in situ)
